Curated Gene Ontology annotations of one organism (part 2 of 4)
Evidence codes: EXP inferred from experiment; IC inferred by curator; IDA direct assay; IGC genomic context; IGI genetic interaction; IMP mutant phenotype; IPI physical interaction; ISA sequence alignment; ISS sequence or structural similarity; NAS non-traceable author statement; ND no data; TAS traceable author statement

biological_process (biological process, GO:0008150)
- GBAA_3674 (Thioredoxin domain-containing protein): involved in, ND
- GBAA_2405 (Metallo-beta-lactamase domain-containing protein): involved in, ND
- GBAA_2433 (DUF3956 domain-containing protein): involved in, ND
- GBAA_3231 (Uncharacterized protein): involved in, ND
- GBAA_5345 (Uncharacterized protein): involved in, ND
- GBAA_2581 (Aminoglycoside phosphotransferase domain-containing protein): involved in, ND
- GBAA_4475 (Group-specific protein): involved in, ND
- GBAA_2760 (DUF3977 domain-containing protein): involved in, ND
- GBAA_5318 (Endonuclease/exonuclease/phosphatase domain-containing protein): involved in, ND
- GBAA_0953 (HPP transmembrane region domain-containing protein): involved in, ND
- GBAA_2059 (CBS domain protein): involved in, ND
- GBAA_5704 (Acyltransferase 3 domain-containing protein): involved in, ND
- GBAA_3505 (Uncharacterized protein): involved in, ND
- GBAA_0771 (Permease): involved in, ND
- GBAA_4592 (N-acetyltransferase domain-containing protein): involved in, ND
- GBAA_3356 (Short-chain fatty acid transporter): involved in, ND
- GBAA_2383 (Group-Specific protein): involved in, ND
- GBAA_5180 (Knr4/Smi1-like domain-containing protein): involved in, ND
- GBAA_2065 (DUF1572 domain-containing protein): involved in, ND
- rqcH (Rqc2 homolog RqcH): involved in, ND
- GBAA_5674 (Glycosyltransferase RgtA/B/C/D-like domain-containing protein): involved in, ND
- GBAA_5517 (Uncharacterized protein): involved in, ND
- GBAA_5545 (DUF975 domain-containing protein): involved in, ND
- GBAA_1842 (Dehydrogenase): involved in, ND
- GBAA_5642 (DUF423 domain-containing protein): involved in, ND
- GBAA_3816 (Group-Specific protein): involved in, ND
- GBAA_5494 (Yip1 domain-containing protein): involved in, ND
- GBAA_5245 (Metallo-beta-lactamase domain-containing protein): involved in, ND
- GBAA_2769 (Rrf2 family protein): involved in, ND
- GBAA_3786 (Phage portal protein): involved in, ND
- GBAA_0276 (RNA methyltransferase): involved in, ND
- GBAA_4864 (DUF2785 domain-containing protein): involved in, ND
- GBAA_0936 (Lipoprotein): involved in, ND
- GBAA_5482 (DUF3910 domain-containing protein): involved in, ND
- GBAA_2828 (N-acetyltransferase domain-containing protein): involved in, ND
- GBAA_1595 (Dynamin N-terminal domain-containing protein): involved in, ND
- GBAA_3200 (DUF1266 domain-containing protein): involved in, ND
- GBAA_1227 (Streptomycin biosynthesis protein StrF domain-containing protein): involved in, ND
- GBAA_5027 (GTP cyclohydrolase 1 type 2 homolog): involved in, ND
- GBAA_3686 (SAP domain-containing protein): involved in, ND
- GBAA_3144 (DoxX family protein): involved in, ND
- GBAA_2800 (DUF1835 domain-containing protein): involved in, ND
- GBAA_4626 (cysteine desulfurase): involved in, ND
- GBAA_2077 (HAD-superfamily hydrolase, subfamily IIB): involved in, ND
- GBAA_2091 (N-acetyltransferase domain-containing protein): involved in, ND
- GBAA_3124 (Amino acid transporter): involved in, ND
- GBAA_5199 (Lipoprotein): involved in, ND
- GBAA_4070 (HTH cro/C1-type domain-containing protein): involved in, ND
- GBAA_2464 (Uncharacterized protein): involved in, ND
- GBAA_3519 (Uncharacterized protein): involved in, ND
- GBAA_3801 (HNH domain-containing protein): involved in, ND
- GBAA_3228 (Lipoprotein): involved in, ND
- GBAA_2082 (Nitrate reductase): involved in, ND
- GBAA_4868 (N-acetyltransferase domain-containing protein): involved in, ND
- GBAA_2276 (NADPH-dependent FMN reductase-like domain-containing protein): involved in, ND
- GBAA_2078 (DinB family protein): involved in, ND
- GBAA_4441 (Uncharacterized protein): involved in, ND
- GBAA_2686 (Pectate lyase superfamily protein domain-containing protein): involved in, ND
- GBAA_3693 (N-acetyltransferase domain-containing protein): involved in, ND
- GBAA_3546 (N-acetyltransferase domain-containing protein): involved in, ND
- GBAA_1952 (Cell wall peptidase, NlpC/P60 family): involved in, ND
- GBAA_2016 (Luciferase-like domain-containing protein): involved in, ND
- GBAA_3211 (DUF1203 domain-containing protein): involved in, ND
- GBAA_2964 (N-acetyltransferase domain-containing protein): involved in, ND
- GBAA_1864 (YunG): involved in, ND
- GBAA_1959 (Uncharacterized protein): involved in, ND
- GBAA_2163 (HD domain-containing protein): involved in, ND
- GBAA_3457 (HTH hxlR-type domain-containing protein): involved in, ND
- GBAA_2396 (Methyltransferase domain-containing protein): involved in, ND
- GBAA_1488 (DUF3907 domain-containing protein): involved in, ND
- GBAA_5100 (Amidohydrolase/deacetylase family metallohydrolase): involved in, ND
- GBAA_4121 (DnaB/C C-terminal domain-containing protein): involved in, ND
- GBAA_5486 (SWIM-type domain-containing protein): involved in, ND
- GBAA_1902 (Multicopper oxidase family protein): involved in, ND
- GBAA_1869 (Group-Specific protein): involved in, ND
- GBAA_4939 (nicotinate phosphoribosyltransferase): involved in, ND
- GBAA_3386 (Uncharacterized protein): involved in, ND
- GBAA_1903 (SH3b domain-containing protein): involved in, ND
- GBAA_1603 (DUF350 domain-containing protein): involved in, ND
- GBAA_3109 (Uncharacterized protein): involved in, ND
- GBAA_3618 (Uncharacterized protein): involved in, ND
- GBAA_2815 (CAAX prenyl protease 2/Lysostaphin resistance protein A-like domain-containing protein): involved in, ND
- GBAA_4555 (Methyltransferase domain-containing protein): involved in, ND
- GBAA_5453 (ABC-2 type transporter transmembrane domain-containing protein): involved in, ND
- GBAA_4644 (YetF C-terminal domain-containing protein): involved in, ND
- GBAA_3777 (Prophage pi2 protein 40): involved in, ND
- GBAA_4178 (DUF1885 domain-containing protein): involved in, ND
- GBAA_3023 (Uncharacterized protein): involved in, ND
- GBAA_5006 (Sulfite reductase subunit alpha): involved in, ND
- GBAA_2814 (DNA 3'-5' helicase): involved in, ND
- GBAA_5181 (DUF4304 domain-containing protein): involved in, ND
- GBAA_0904 (Membrane protein): involved in, ND
- GBAA_3254 (LPXTG-motif cell wall anchor domain protein): involved in, ND
- GBAA_2033 (Uncharacterized protein): involved in, ND
- GBAA_3855 (Amidohydrolase): involved in, ND
- GBAA_2801 (MmcQ/YjbR family DNA-binding protein): involved in, ND
- GBAA_3362 (YwiC-like family protein): involved in, ND
- GBAA_4578 (DoxX family protein): involved in, ND
- GBAA_2440 (MOSC domain-containing protein): involved in, ND
- GBAA_2699 (N-acetyltransferase domain-containing protein): involved in, ND
- GBAA_1921 (Amidase domain-containing protein): involved in, ND
- GBAA_4878 (DUF3139 domain-containing protein): involved in, ND
- GBAA_5565 (Flavin reductase like domain-containing protein): involved in, ND
- GBAA_1906 (DUF4153 domain-containing protein): involved in, ND
- GBAA_0932 (Phosphoribosyl-ATP pyrophosphohydrolase): involved in, ND
- GBAA_1823 (Polyphosphate kinase-2-related domain-containing protein): involved in, ND
- GBAA_3005 (DUF3887 domain-containing protein): involved in, ND
- GBAA_5607 (Group-Specific protein): involved in, ND
- GBAA_2518 (Uncharacterized protein): involved in, ND
- GBAA_1930 (3-oxoacyl-ACP synthase): involved in, ND
- GBAA_5389 (Bacterial transferase hexapeptide domain protein): involved in, ND
- GBAA_2701 (N-acetyltransferase domain-containing protein): involved in, ND
- GBAA_3323 (Sigma-m negative effector): involved in, ND
- GBAA_1727 (Dienelactone hydrolase domain-containing protein): involved in, ND
- GBAA_4535 (Threonylcarbamoyladenosine tRNA methylthiotransferase MtaB): involved in, ND
- GBAA_0919 (Knr4/Smi1-like domain-containing protein): involved in, ND
- GBAA_4280 (DUF309 domain-containing protein): involved in, ND
- GBAA_2326 (Enamine deaminase RidA): involved in, ND
- GBAA_3104 (DinB-like domain-containing protein): involved in, ND
- GBAA_3059 (DUF3980 domain-containing protein): involved in, ND
- GBAA_1744 (DUF3885 domain-containing protein): involved in, ND
- GBAA_2816 (Methyltransferase domain-containing protein): involved in, ND
- GBAA_2695 (Group-specific protein): involved in, ND
- GBAA_0249 (Peptidase S54 rhomboid domain-containing protein): involved in, ND
- GBAA_3110 (Nucleoside transporter/FeoB GTPase Gate domain-containing protein): involved in, ND
- GBAA_3923 (Peptidase M16 C-terminal domain-containing protein): involved in, ND
- GBAA_3069 (DUF2785 domain-containing protein): involved in, ND
- GBAA_2207 (CDI immunity protein domain-containing protein): involved in, ND
- GBAA_2949 (Group-specific protein): involved in, ND
- GBAA_2223 (Aspartate racemase family protein): involved in, ND
- GBAA_2204 (Uncharacterized protein): involved in, ND
- GBAA_4710 (YvbH-like oligomerisation region): involved in, ND
- GBAA_2797 (DUF2809 domain-containing protein): involved in, ND
- GBAA_1599 (Rhodanese domain-containing protein): involved in, ND
- GBAA_1619 (N-acetyltransferase domain-containing protein): involved in, ND
- GBAA_3659 (CoA-binding domain-containing protein): involved in, ND
- GBAA_2710 (Group-specific protein): involved in, ND
- GBAA_2822 (DUF6884 domain-containing protein): involved in, ND
- GBAA_5151 (Group-Specific protein): involved in, ND
- GBAA_5128 (RCK N-terminal domain-containing protein): involved in, ND
- GBAA_2546 (DUF1722 domain-containing protein): involved in, ND
- GBAA_1649 (Probable membrane transporter protein): involved in, ND
- GBAA_3055 (Group-specific protein): involved in, ND
- GBAA_5058 (Lipoprotein): involved in, ND
- GBAA_1258 (Integral membrane protein): involved in, ND
- GBAA_2337 (Uncharacterized protein): involved in, ND
- menH (Putative 2-succinyl-6-hydroxy-2,4-cyclohexadiene-1-carboxylate synthase): involved in, ND
- GBAA_2347 (Core domain-containing protein): involved in, ND
- GBAA_3437 (Uncharacterized protein): involved in, ND
- GBAA_5344 (NUMOD4 domain-containing protein): involved in, ND
- GBAA_3014 (Signal peptidase I): involved in, ND
- GBAA_4771 (DUF4097 domain-containing protein): involved in, ND
- GBAA_2584 (Lipoprotein): involved in, ND
- GBAA_3780 (Prophage pi2 protein 37): involved in, ND
- GBAA_2318 (HTH cro/C1-type domain-containing protein): involved in, ND
- GBAA_2719 (DUF4180 domain-containing protein): involved in, ND
- GBAA_3863 (IroE protein): involved in, ND
- GBAA_2205 (SMI1/KNR4 family protein): involved in, ND
- GBAA_2724 (Decarboxylase, pyridoxal-dependent): involved in, ND
- GBAA_5633 (Myb-like domain-containing protein): involved in, ND
- GBAA_0230 (Peptide ABC transporter substrate-binding protein): involved in, ND
- GBAA_4583 (Translation initiation factor beta propellor-like domain-containing protein): involved in, ND
- GBAA_2973 (DUF2332 domain-containing protein): involved in, ND
- GBAA_3703 (Phospholipase/carboxylesterase/thioesterase domain-containing protein): involved in, ND
- GBAA_1085 (N-acetyltransferase domain-containing protein): involved in, ND
- GBAA_2891 (Group-specific protein): involved in, ND
- GBAA_3452 (IDEAL domain-containing protein): involved in, ND
- GBAA_1991 (DUF3933 domain-containing protein): involved in, ND
- GBAA_2566 (N-acetyltransferase domain-containing protein): involved in, ND
- GBAA_2902 (CAAX prenyl protease 2/Lysostaphin resistance protein A-like domain-containing protein): involved in, ND
- GBAA_2086 (N-acetyltransferase domain-containing protein): involved in, ND
- GBAA_5190 (N-acetyltransferase domain-containing protein): involved in, ND
- GBAA_0224 (Transglycosylase SLT domain-containing protein): involved in, ND
- GBAA_4086 (DUF3168 domain-containing protein): involved in, ND
- GBAA_0831 (N-acetyltransferase domain-containing protein): involved in, ND
- GBAA_2583 (Peptidase M3A/M3B catalytic domain-containing protein): involved in, ND
- GBAA_3508 (Oxidoreductase): involved in, ND
- GBAA_4430 (Uncharacterized protein): involved in, ND
- GBAA_5162 (AraC effector-binding domain-containing protein): involved in, ND
- GBAA_3081 (Methyltransferase type 11 domain-containing protein): involved in, ND
- GBAA_3108 (N-acetyltransferase domain-containing protein): involved in, ND
- GBAA_2567 (Group-specific protein): involved in, ND
- GBAA_4930 (Lipoprotein): involved in, ND
- GBAA_2385 (DUF4937 domain-containing protein): involved in, ND
- GBAA_1332 (FAD dependent oxidoreductase domain-containing protein): involved in, ND
- GBAA_0429 (Prophage helix-turn-helix protein): involved in, ND
- GBAA_5361 (Phage capsid-like C-terminal domain-containing protein): involved in, ND
- GBAA_5081 (IscU protein): involved in, ND
- GBAA_0720 (CBS domain-containing protein): involved in, ND
- GBAA_4605 (DUF1510 domain-containing protein): involved in, ND
- GBAA_5149 (Ferritin): involved in, ND
- GBAA_4065 (Prophage LambdaBa02, lipoprotein): involved in, ND
- GBAA_2842 (VTT domain-containing protein): involved in, ND
- GBAA_2849 (NlpC/P60 domain-containing protein): involved in, ND
- GBAA_4866 (N-acetyltransferase domain-containing protein): involved in, ND
- hflX (GTPase HflX): involved in, ND
- GBAA_0952 (Zinc finger CGNR domain-containing protein): involved in, ND
- GBAA_1918 (DSBA-like thioredoxin domain-containing protein): involved in, ND
- GBAA_3289 (3-oxoacyl-ACP synthase): involved in, ND
- GBAA_5431 (YigZ family protein): involved in, ND
- GBAA_1924 (Amine oxidase domain-containing protein): involved in, ND
- GBAA_4089 (Phage gp6-like head-tail connector protein): involved in, ND
- GBAA_2199 (Immunity protein Imm3): involved in, ND
- GBAA_4936 (Uncharacterized protein YyaB-like PH domain-containing protein): involved in, ND
- GBAA_1588 (N-acetyltransferase domain-containing protein): involved in, ND
- GBAA_4948 (PepSY domain-containing protein): involved in, ND
- GBAA_2573 (Transcription regulator PadR N-terminal domain-containing protein): involved in, ND
- GBAA_2878 (Cytoplasmic protein): involved in, ND
- GBAA_2537 (FAD/NAD(P)-binding domain-containing protein): involved in, ND
- GBAA_2252 (N-acetyltransferase domain-containing protein): involved in, ND
- GBAA_2938 (N-acetyltransferase domain-containing protein): involved in, ND
- GBAA_4068 (Uncharacterized protein): involved in, ND
- GBAA_5001 (Radical SAM core domain-containing protein): involved in, ND
- GBAA_2592 (Methyltransferase domain-containing protein): involved in, ND
- GBAA_2080 (Methyltransferase domain-containing protein): involved in, ND
- GBAA_3539 (Damage-inducible protein DinB): involved in, ND
- GBAA_2397 (DUF2185 domain-containing protein): involved in, ND
- GBAA_4011 (YicC family protein): involved in, ND
- GBAA_2558 (Damage-inducible protein DinB): involved in, ND
- GBAA_1264 (N-acetyltransferase domain-containing protein): involved in, ND
- GBAA_1815 (YndJ family protein): involved in, ND
- GBAA_0760 (Lipoprotein): involved in, ND
- GBAA_5184 (Nucleotidyltransferase domain protein): involved in, ND
- GBAA_5313 (FAD/NAD(P)-binding domain-containing protein): involved in, ND
- GBAA_1832 (N-acetyltransferase domain-containing protein): involved in, ND
- GBAA_2562 (bis(5'-nucleosyl)-tetraphosphatase (symmetrical)): involved in, ND
- GBAA_4238 (DUF4184 domain-containing protein): involved in, ND
- GBAA_4619 (Uncharacterized protein): involved in, ND
- GBAA_2602 (DUF3267 domain-containing protein): involved in, ND
- GBAA_3444 (Nitroreductase domain-containing protein): involved in, ND
- GBAA_3540 (DUF2690 domain-containing protein): involved in, ND
- GBAA_1268 (Thiazole-containing bacteriocin maturation protein): involved in, ND
- GBAA_3734 (DUF3903 domain-containing protein): involved in, ND
- GBAA_5168 (N-acetyltransferase domain-containing protein): involved in, ND
- GBAA_0414 (GTP-binding protein): involved in, ND
- GBAA_2817 (Gamma-glutamylcyclotransferase family protein): involved in, ND
- GBAA_2557 (AB hydrolase-1 domain-containing protein): involved in, ND
- GBAA_0177 (Lipoprotein): involved in, ND
- GBAA_2174 (Protein-L-IsoD(D-D) O-methyltransferase): involved in, ND
- GBAA_5082 (VTT domain-containing protein): involved in, ND
- GBAA_2969 (DUF4367 domain-containing protein): involved in, ND
- GBAA_3795 (Helix-turn-helix domain-containing protein): involved in, ND
- GBAA_3174 (Actin-like protein N-terminal domain-containing protein): involved in, ND
- GBAA_0433 (HTH cro/C1-type domain-containing protein): involved in, ND
- GBAA_1948 (Lipoprotein): involved in, ND
- GBAA_1814 (DUF4166 domain-containing protein): involved in, ND
- GBAA_5062 (Lipoprotein): involved in, ND
- GBAA_3509 (Bleomycin resistance protein): involved in, ND
- GBAA_2883 (Lipoprotein): involved in, ND
- GBAA_2334 (C1q domain-containing protein): involved in, ND
- GBAA_2738 (AB hydrolase-1 domain-containing protein): involved in, ND
- GBAA_5664 (GGDEF domain-containing protein): involved in, ND
- GBAA_3466 (Uncharacterized protein): involved in, ND
- GBAA_2867 (Protein kinase domain-containing protein): involved in, ND
- GBAA_2652 (Uncharacterized protein): involved in, ND
- GBAA_4356 (YqzH-like protein): involved in, ND
- GBAA_5647 (DUF3817 domain-containing protein): involved in, ND
- GBAA_3445 (BNR repeat domain protein): involved in, ND
- GBAA_2689 (DOD-type homing endonuclease domain-containing protein): involved in, ND
- GBAA_0101 (Methyltransferase small domain-containing protein): involved in, ND
- GBAA_4706 (TPR repeat protein): involved in, ND
- GBAA_4097 (Uncharacterized protein): involved in, ND
- GBAA_2931 (Lipoprotein): involved in, ND
- GBAA_3592 (Uncharacterized protein): involved in, ND
- GBAA_4124 (Helix-turn-helix domain-containing protein): involved in, ND
- GBAA_1306 (SCP domain-containing protein): involved in, ND
- GBAA_1487 (Group-specific protein): involved in, ND
- GBAA_2089 (N-acetyltransferase domain-containing protein): involved in, ND
- GBAA_2015 (Alpha/beta hydrolase): involved in, ND
- GBAA_2484 (PhnB-like domain-containing protein): involved in, ND
- GBAA_2210 (Glycerate kinase): involved in, ND
- GBAA_2493 (Uncharacterized protein): involved in, ND
- GBAA_3783 (Group-Specific protein): involved in, ND
- GBAA_2307 (Protein kinase domain-containing protein): involved in, ND
- GBAA_3375 (Cys-tRNA(Pro)/Cys-tRNA(Cys) deacylase): involved in, ND
- GBAA_3004 (Uncharacterized protein): involved in, ND
- GBAA_4941 (Thiamine transporter): involved in, ND
- GBAA_2858 (Methyltransferase domain-containing protein): involved in, ND
- GBAA_2032 (Group-Specific protein): involved in, ND
- GBAA_2833 (Proline racemase): involved in, ND
- GBAA_3007 (Sensor histidine kinase NatK-like C-terminal domain-containing protein): involved in, ND
- GBAA_0340 (Transcriptional regulator domain protein): involved in, ND
- GBAA_2857 (Uncharacterized protein): involved in, ND
- GBAA_0031 (Methyltransferase small domain-containing protein): involved in, ND
- GBAA_4126 (HTH cro/C1-type domain-containing protein): involved in, ND
- GBAA_1763 (TIGR03943 family protein): involved in, ND
- GBAA_2476 (Uncharacterized protein): involved in, ND
- GBAA_2571 (Activator of Hsp90 ATPase homologue 1/2-like C-terminal domain-containing protein): involved in, ND
- GBAA_2316 (PLD phosphodiesterase domain-containing protein): involved in, ND
- GBAA_2572 (UvrABC system protein A): involved in, ND
- GBAA_1913 (YncI copper-binding domain-containing protein): involved in, ND
- GBAA_1266 (Nitroreductase domain-containing protein): involved in, ND
- GBAA_5224 (Group-specific protein): involved in, ND
- GBAA_1730 (HTH cro/C1-type domain-containing protein): involved in, ND
- GBAA_1163 (HTH cro/C1-type domain-containing protein): involved in, ND
- GBAA_3558 (Group-specific protein): involved in, ND
- GBAA_1586 (Helicase ATP-binding domain-containing protein): involved in, ND
- GBAA_3416 (Major facilitator superfamily (MFS) profile domain-containing protein): involved in, ND
- rsfS (Ribosomal silencing factor RsfS): involved in, ND
- GBAA_3114 (DUF3533 domain-containing protein): involved in, ND
- GBAA_0444 (DUF7336 domain-containing protein): involved in, ND
- GBAA_2659 (Uncharacterized protein): involved in, ND
- GBAA_3535 (DUF817 domain-containing protein): involved in, ND
- GBAA_2403 (YokE-like PH domain-containing protein): involved in, ND
- GBAA_2166 (DUF4318 domain-containing protein): involved in, ND
- GBAA_0637 (Aminoglycoside phosphotransferase domain-containing protein): involved in, ND
- GBAA_2139 (Transporter): involved in, ND
- GBAA_3235 (Group-Specific protein): involved in, ND
- GBAA_0022 (DUF2508 domain-containing protein): involved in, ND
- GBAA_3529 (Uncharacterized protein): involved in, ND
- GBAA_2937 (DinB-like domain-containing protein): involved in, ND
- GBAA_3524 (Bacillithiol biosynthesis deacetylase BshB2): involved in, ND
- GBAA_3078 (DNA alkylation repair protein): involved in, ND
- GBAA_2783 (PPM-type phosphatase domain-containing protein): involved in, ND
- GBAA_4934 (Lipoprotein): involved in, ND
- GBAA_1226 (Streptomycin biosynthesis protein StrF domain-containing protein): involved in, ND
- GBAA_2153 (Lipase): involved in, ND
- GBAA_1650 (MFS transporter): involved in, ND
- GBAA_2651 (N-acetyltransferase domain-containing protein): involved in, ND
- GBAA_2027 (Transcription initiation factor TFIIIB): involved in, ND
- GBAA_2258 (Lipoprotein): involved in, ND
- GBAA_3275 (LD-carboxypeptidase): involved in, ND
- GBAA_3668 (Glycosyl hydrolase, family 18): involved in, ND
- GBAA_1111 (HD domain-containing protein): involved in, ND
- GBAA_5699 (Group-specific protein): involved in, ND
- GBAA_4125 (HTH cro/C1-type domain-containing protein): involved in, ND
- GBAA_5238 (Inositolphosphotransferase Aur1/Ipt1 domain-containing protein): involved in, ND
- GBAA_4119 (Phage protein): involved in, ND
- GBAA_5179 (Pyrrolo-quinoline quinone repeat domain-containing protein): involved in, ND
- GBAA_2554 (Exosporium protein ExsK): involved in, ND
- GBAA_1929 (MaoC-like domain-containing protein): involved in, ND
- GBAA_4770 (ABC transporter permease): involved in, ND
- GBAA_4250 (YvrJ family protein): involved in, ND
- GBAA_1437 (DUF3888 domain-containing protein): involved in, ND
- GBAA_5274 (L,D-TPase catalytic domain-containing protein): involved in, ND
- GBAA_1871 (DUF4176 domain-containing protein): involved in, ND
- GBAA_3486 (CAAX prenyl protease 2/Lysostaphin resistance protein A-like domain-containing protein): involved in, ND
- GBAA_2873 (N-acetyltransferase domain-containing protein): involved in, ND
- GBAA_3761 (DNA-binding protein): involved in, ND
- GBAA_4998 (DUF418 domain-containing protein): involved in, ND
- GBAA_3341 (NETI motif-containing protein): involved in, ND
- GBAA_3120 (DUF2243 domain-containing protein): involved in, ND
- GBAA_3819 (Phage conserved hypothetical protein C-terminal domain-containing protein): involved in, ND
- GBAA_3047 (ABC-2 transporter permease): involved in, ND
- GBAA_3550 (Exosporium leader peptide): involved in, ND
- GBAA_2999 (3'-phosphate/5'-hydroxy nucleic acid ligase): involved in, ND
- GBAA_3472 (N-acetyltransferase domain-containing protein): involved in, ND
- GBAA_0868 (Uncharacterized protein): involved in, ND
- GBAA_2731 (Anti-sigma-W factor RsiW): involved in, ND
- GBAA_2545 (GNAT family acetyltransferase): involved in, ND
- GBAA_4768 (DinB family protein): involved in, ND
- GBAA_5326 (DUF4822 domain-containing protein): involved in, ND
- GBAA_4723 (Uncharacterized protein): involved in, ND
- GBAA_4103 (Permease): involved in, ND
- GBAA_5004 (ABC transporter permease): involved in, ND
- GBAA_1698 (TPR/glycosyl transferase domain protein): involved in, ND
- GBAA_3894 (NAD(FAD)-utilizing dehydrogenase): involved in, ND
- GBAA_0810 (VTT domain-containing protein): involved in, ND
- GBAA_3085 (Uncharacterized protein): involved in, ND
- GBAA_5353 (Prophage LambdaBa03, transcriptional regulator domain protein): involved in, ND
- GBAA_4217 (Transcription regulator PadR N-terminal domain-containing protein): involved in, ND
- GBAA_5042 (Diaminopimelate epimerase): involved in, ND
- GBAA_3187 (AB hydrolase-1 domain-containing protein): involved in, ND
- GBAA_2037 (NAD(P)-binding domain-containing protein): involved in, ND
- GBAA_2904 (ABC transporter permease): involved in, ND
- GBAA_3236 (Tryptophan synthase beta chain-like PALP domain-containing protein): involved in, ND
- GBAA_0179 (Major facilitator superfamily (MFS) profile domain-containing protein): involved in, ND
- GBAA_4087 (HK97 gp10 family phage protein): involved in, ND
- GBAA_1515 (Pyridine nucleotide-disulfide oxidoreductase family protein): involved in, ND
- GBAA_3398 (DUF2651 domain-containing protein): involved in, ND
- GBAA_4419 (N-acetyltransferase domain-containing protein): involved in, ND
- GBAA_3394 (Protein-tyrosine phosphatase-like protein): involved in, ND
- GBAA_0331 (NodB homology domain-containing protein): involved in, ND
- GBAA_2413 (EamA domain-containing protein): involved in, ND
- GBAA_3877 (AB hydrolase-1 domain-containing protein): involved in, ND
- GBAA_4456 (YqzE family protein): involved in, ND
- GBAA_4970 (DUF3888 domain-containing protein): involved in, ND
- GBAA_2415 (Uncharacterized protein): involved in, ND
- GBAA_5057 (Uncharacterized protein): involved in, ND
- GBAA_0811 (Endospore appendages core domain-containing protein): involved in, ND
- GBAA_4071 (Uncharacterized protein): involved in, ND
- GBAA_3133 (Aspartate racemase): involved in, ND
- GBAA_5231 (Serine kinase): involved in, ND
- GBAA_5321 (Competence protein ComK): involved in, ND
- GBAA_2527 (Lipoprotein): involved in, ND
- GBAA_3160 (Cardiolipin synthase): involved in, ND
- GBAA_5399 (Integral membrane protein): involved in, ND
- GBAA_2012 (Membrane protein YkvI): involved in, ND
- GBAA_5093 (Sporulation protein YjcZ): involved in, ND
- GBAA_4104 (Uncharacterized protein): involved in, ND
- GBAA_2298 (N-acetyltransferase domain-containing protein): involved in, ND
- GBAA_3572 (GrpB family protein): involved in, ND
- GBAA_3287 (Uncharacterized protein): involved in, ND
- GBAA_5394 (DUF4275 domain-containing protein): involved in, ND
- GBAA_3779 (Prophage pi2 protein 38): involved in, ND
- GBAA_3414 (Methyltransferase type 11 domain-containing protein): involved in, ND
- GBAA_1220 (Methyltransferase type 11 domain-containing protein): involved in, ND
- GBAA_4744 (ABC-2 type transporter transmembrane domain-containing protein): involved in, ND
- jag (RNA-binding protein KhpB): involved in, ND
- GBAA_5266 (DUF3938 domain-containing protein): involved in, ND
- GBAA_2688 (Metallo-beta-lactamase domain-containing protein): involved in, ND
- GBAA_3523 (Group-specific protein): involved in, ND
- GBAA_5408 (NADPH-dependent FMN reductase-like domain-containing protein): involved in, ND
- GBAA_0478 (Siphovirus-type tail component RIFT-related domain-containing protein): involved in, ND
- GBAA_1501 (Group-specific protein): involved in, ND
- GBAA_3281 (Sucrose phosphatase-like domain-containing protein): involved in, ND
- GBAA_2565 (NAD(P)-binding domain-containing protein): involved in, ND
- GBAA_2010 (Group-Specific protein): involved in, ND
- GBAA_2667 (N-acetyltransferase domain-containing protein): involved in, ND
- GBAA_3806 (Uncharacterized protein): involved in, ND
- GBAA_4102 (DUF3983 domain-containing protein): involved in, ND
- GBAA_5237 (Lipoprotein): involved in, ND
- GBAA_3389 (DUF3796 domain-containing protein): involved in, ND
- GBAA_3119 (Cytochrome c oxidase assembly protein): involved in, ND
- GBAA_2184 (Group-specific protein): involved in, ND
- GBAA_0472 (HK97 gp10 family phage protein): involved in, ND
- GBAA_3804 (Uncharacterized protein): involved in, ND
- GBAA_5483 (Membrane-associated protein): involved in, ND
- GBAA_1638 (DUF3986 domain-containing protein): involved in, ND
- GBAA_1597 (N-acetyltransferase domain-containing protein): involved in, ND
- GBAA_1571 (YpoC-like domain-containing protein): involved in, ND
- GBAA_2690 (Uncharacterized protein): involved in, ND
- GBAA_2626 (Transporter): involved in, ND
- GBAA_5099 (Pyridoxal phosphate-dependent enzyme): involved in, ND
- GBAA_3272 (ATP F0F1 synthase subunit alpha): involved in, ND
- GBAA_3371 (ATPase): involved in, ND
- GBAA_2327 (Uncharacterized protein): involved in, ND
- GBAA_3192 (DJ-1/PfpI domain-containing protein): involved in, ND
- GBAA_3822 (Uncharacterized protein): involved in, ND
- GBAA_2392 (AB hydrolase-1 domain-containing protein): involved in, ND
- GBAA_1919 (Nitroreductase domain-containing protein): involved in, ND
- GBAA_3318 (DUF4303 domain-containing protein): involved in, ND
- GBAA_3056 (Beta-lactamase-related domain-containing protein): involved in, ND
- GBAA_2178 (Methyltransferase domain-containing protein): involved in, ND
- GBAA_4325 (Sodium:proton antiporter): involved in, ND
- GBAA_2847 (N-acetyltransferase domain-containing protein): involved in, ND
- GBAA_3178 (Alpha/beta hydrolase fold-5 domain-containing protein): involved in, ND
- GBAA_3913 (Phosphoesterase family protein): involved in, ND
- GBAA_3123 (YqcI/YcgG family protein): involved in, ND
- GBAA_3512 (EamA-like transporter family protein): involved in, ND
- GBAA_1837 (Mor transcription activator domain-containing protein): involved in, ND
- GBAA_4836 (MaoC-like domain-containing protein): involved in, ND
- GBAA_1278 (Uncharacterized protein): involved in, ND
- GBAA_2670 (Uncharacterized protein): involved in, ND
- GBAA_4160 (Peptidyl-prolyl cis-trans isomerase): involved in, ND
- GBAA_4912 (Group-Specific protein): involved in, ND
- GBAA_5165 (DUF523 domain-containing protein): involved in, ND
- GBAA_0563 (Lipoprotein): involved in, ND
- GBAA_5702 (Cytoplasmic protein): involved in, ND
- GBAA_2779 (GrpB family protein): involved in, ND
- GBAA_2417 (AB hydrolase-1 domain-containing protein): involved in, ND
- GBAA_2865 (Alpha/beta hydrolase): involved in, ND
- GBAA_3514 (quorum-quenching N-acyl-homoserine lactonase): involved in, ND
- GBAA_3815 (dUTPase): involved in, ND
- GBAA_2807 (N-acetyltransferase domain-containing protein): involved in, ND
- GBAA_2941 (DNA alkylation repair protein): involved in, ND
- GBAA_0514 (Amidohydrolase-related domain-containing protein): involved in, ND
- GBAA_3112 (N-acetyltransferase domain-containing protein): involved in, ND
- GBAA_5192 (Phosphatase,haloacid dehalogenase family): involved in, ND
- GBAA_4783 (SrtB family sortase): involved in, ND
- GBAA_3383 (Lipoprotein): involved in, ND
- GBAA_2364 (DUF2187 domain-containing protein): involved in, ND
- GBAA_3075 (N-acetyltransferase domain-containing protein): involved in, ND
- GBAA_3336 (DUF3895 domain-containing protein): involved in, ND
- GBAA_2656 (DNA-binding transcriptional regulator): involved in, ND
- GBAA_4118 (DUF3954 domain-containing protein): involved in, ND
- GBAA_4096 (Putative HNH nuclease YajD): involved in, ND
- GBAA_2221 (Transporter): involved in, ND
- GBAA_3802 (Abortive phage infection protein C-terminal domain-containing protein): involved in, ND
- GBAA_1436 (Sulfatase N-terminal domain-containing protein): involved in, ND
- GBAA_5030 (AB hydrolase-1 domain-containing protein): involved in, ND
- GBAA_0223 (DUF2334 domain-containing protein): involved in, ND
- GBAA_5098 (2-dehydro-3-deoxyphosphooctonate aldolase): involved in, ND
- GBAA_4349 (Uncharacterized protein): involved in, ND
- GBAA_1663 (Transglycosylase): involved in, ND
- GBAA_0500 (Uncharacterized protein): involved in, ND
- GBAA_0759 (YhdB-like protein): involved in, ND
- GBAA_0183 (Lipoprotein): involved in, ND
- GBAA_0168 (Sigma factor regulator N-terminal domain-containing protein): involved in, ND
- GBAA_5295 (NTP pyrophosphohydrolase MazG-like domain-containing protein): involved in, ND
- GBAA_2855 (CMP/dCMP-type deaminase domain-containing protein): involved in, ND
- GBAA_4576 (N-acetyltransferase domain-containing protein): involved in, ND
- GBAA_3586 (N-acetyltransferase domain-containing protein): involved in, ND
- GBAA_2275 (Uncharacterized protein): involved in, ND
- GBAA_5138 (cysteine-S-conjugate beta-lyase): involved in, ND
- GBAA_2441 (N-acetyltransferase domain-containing protein): involved in, ND
- GBAA_4225 (Aminotransferase): involved in, ND
- GBAA_3856 (Calcineurin-like phosphoesterase domain-containing protein): involved in, ND
- GBAA_4722 (DJ-1/PfpI domain-containing protein): involved in, ND
- GBAA_2148 (Group-specific protein): involved in, ND
- GBAA_2532 (Uncharacterized protein): involved in, ND
- GBAA_2749 (DUF3889 domain-containing protein): involved in, ND
- GBAA_5005 (Aspartate racemase family protein): involved in, ND
- GBAA_2872 (DegV family protein): involved in, ND
- GBAA_1593 (DUF418 domain-containing protein): involved in, ND
- GBAA_3688 (AMP-binding protein): involved in, ND
- GBAA_2466 (ATPase BadF/BadG/BcrA/BcrD type domain-containing protein): involved in, ND
- GBAA_3310 (Chemotaxis protein): involved in, ND
- GBAA_3581 (DegT/dnrJ/eryC1/strS family protein): involved in, ND
- GBAA_3563 (Membrane protein): involved in, ND
- GBAA_3826 (Group-specific protein): involved in, ND
- GBAA_2767 (Methyltransferase domain-containing protein): involved in, ND
- GBAA_2473 (DUF4367 domain-containing protein): involved in, ND
- GBAA_4949 (Metallo-beta-lactamase domain-containing protein): involved in, ND
- GBAA_3340 (DUF4279 domain-containing protein): involved in, ND
- GBAA_2093 (Group-Specific protein): involved in, ND
- GBAA_5398 (Lipoprotein): involved in, ND
- GBAA_4132 (Uncharacterized protein): involved in, ND
- GBAA_0957 (Uncharacterized protein): involved in, ND
- GBAA_2654 (DJ-1/PfpI domain-containing protein): involved in, ND
- GBAA_1282 (Methyltransferase type 11 domain-containing protein): involved in, ND
- GBAA_4787 (NEAT domain-containing protein): involved in, ND
- GBAA_4489 (5-formyltetrahydrofolate cyclo-ligase): involved in, ND
- GBAA_2218 (Nucleotidyltransferase family protein): involved in, ND
- GBAA_1728 (ABM domain-containing protein): involved in, ND
- GBAA_2097 (Uncharacterized protein): involved in, ND
- GBAA_4095 (Phage terminase small subunit P27 family): involved in, ND
- GBAA_4320 (GrpB family protein): involved in, ND
- GBAA_2434 (Uncharacterized protein): involved in, ND
- GBAA_2404 (N-acetyltransferase domain-containing protein): involved in, ND
- GBAA_2122 (AAA family ATPase): involved in, ND
- GBAA_2534 (N-acetyltransferase domain-containing protein): involved in, ND
- menC (o-succinylbenzoate synthase): involved in, ND
- GBAA_1856 (DUF554 domain-containing protein): involved in, ND
- GBAA_2764 (N-acetyltransferase domain-containing protein): involved in, ND
- GBAA_4036 (RNA-binding S4 domain-containing protein): involved in, ND
- GBAA_4789 (NEAT domain-containing protein): involved in, ND
- GBAA_5358 (Phage portal protein): involved in, ND
- GBAA_2040 (DUF2628 domain-containing protein): involved in, ND
- GBAA_4665 (MOSC domain-containing protein): involved in, ND
- GBAA_2687 (AB hydrolase-1 domain-containing protein): involved in, ND
- GBAA_4239 (AAA+ ATPase domain-containing protein): involved in, ND
- GBAA_4117 (Uncharacterized protein): involved in, ND
- GBAA_3800 (Nucleotide pyrophosphohydrolase): involved in, ND
- GBAA_2927 (Beta-carotene 15,15'-monooxygenase): involved in, ND
- GBAA_4327 (N-acetyltransferase domain-containing protein): involved in, ND
- GBAA_3630 (HMP domain-containing protein): involved in, ND
- GBAA_3140 (GIY-YIG domain-containing protein): involved in, ND
- GBAA_4205 (Calcineurin-like phosphoesterase domain-containing protein): involved in, ND
- GBAA_5002 (16S rRNA (Cytosine(1402)-N(4))-methyltransferase): involved in, ND
- GBAA_3225 (Group-specific protein): involved in, ND
- GBAA_5470 (Sulfatase N-terminal domain-containing protein): involved in, ND
- GBAA_3418 (Lipoprotein): involved in, ND
- GBAA_2143 (CbiX domain protein): involved in, ND
- GBAA_3046 (YfzA-like protein): involved in, ND
- GBAA_0471 (Phage head-tail adapter protein): involved in, ND
- GBAA_2468 (N-acetyltransferase domain-containing protein): involved in, ND
- GBAA_3096 (Carboxyltransferase domain-containing protein): involved in, ND
- GBAA_1747 (AB hydrolase-1 domain-containing protein): involved in, ND
- GBAA_4884 (YitT family protein): involved in, ND
- GBAA_2971 (Uncharacterized protein): involved in, ND
- GBAA_4594 (Ankyrin repeat domain protein): involved in, ND
- GBAA_0925 (Lipoprotein): involved in, ND
- GBAA_0330 (NodB homology domain-containing protein): involved in, ND
- GBAA_5325 (NERD domain-containing protein): involved in, ND
- GBAA_3641 (Methyltransferase domain-containing protein): involved in, ND
- GBAA_1201 (TerC family protein): involved in, ND
- GBAA_4491 (Nucleotidyl transferase family protein): involved in, ND
- GBAA_0864 (Lipoprotein): involved in, ND
- GBAA_5046 (DUF3953 domain-containing protein): involved in, ND
- GBAA_3373 (HTH cro/C1-type domain-containing protein): involved in, ND
- GBAA_3195 (Acetyltransferase, GNAT family): involved in, ND
- GBAA_2935 (N-acetyltransferase domain-containing protein): involved in, ND
- GBAA_1279 (DUF4176 domain-containing protein): involved in, ND
- GBAA_2552 (Carboxyl transferase domain protein): involved in, ND
- GBAA_3792 (HicB-like antitoxin of toxin-antitoxin system domain-containing protein): involved in, ND
- GBAA_3821 (SSAP RNA binding domain-containing protein): involved in, ND
- GBAA_5452 (VOC domain-containing protein): involved in, ND
- GBAA_1444 (DUF3906 domain-containing protein): involved in, ND
- GBAA_3876 (Phosphoglycerate mutase family protein): involved in, ND
- GBAA_3759 (Phr family secreted Rap phosphatase inhibitor): involved in, ND
- GBAA_2172 (Thioredoxin): involved in, ND
- GBAA_0440 (Uncharacterized protein): involved in, ND
- GBAA_3434 (Glucose-6-phosphate dehydrogenase NAD-binding domain-containing protein): involved in, ND
- GBAA_0902 (Delta(1)-pyrroline-2-carboxylate reductase): involved in, ND
- GBAA_3811 (Group-Specific protein): involved in, ND
- GBAA_2965 (YfzA-like protein): involved in, ND
- GBAA_4468 (DUF2626 domain-containing protein): involved in, ND
- GBAA_5271 (Uncharacterized protein): involved in, ND
- GBAA_3290 (Uncharacterized protein): involved in, ND
- GBAA_4579 (Delta-aminolevulinic acid dehydratase): involved in, ND
- GBAA_1614 (O-antigen ligase-related domain-containing protein): involved in, ND
- GBAA_2123 (Antitoxin): involved in, ND
- GBAA_1781 (HTH cro/C1-type domain-containing protein): involved in, ND
- GBAA_3828 (HTH cro/C1-type domain-containing protein): involved in, ND
- GBAA_2411 (N-acetyltransferase domain-containing protein): involved in, ND
- GBAA_2622 (DUF3995 domain-containing protein): involved in, ND
- GBAA_4265 (Uncharacterized protein): involved in, ND
- GBAA_1002 (Uncharacterized protein): involved in, ND
- GBAA_2500 (DUF5065 domain-containing protein): involved in, ND
- GBAA_3706 (Glutamate synthase domain-containing protein): involved in, ND
- GBAA_0483 (Uncharacterized protein): involved in, ND
- GBAA_2939 (N-acetyltransferase domain-containing protein): involved in, ND

Organism: Bacillus anthracis
